developmental and epileptic encephalopathy 44
Danio rerio, Alliance of Genome Resources disease annotations

A developmental and epileptic encephalopathy characterized by onset in the first year of life of refractory infantile spasms or myoclonus with developmental stagnation and severe neurologic impairment after seizure onset that has material basis in homozygous or compound heterozygous mutation in the UBA5 gene on chromosome 3q22.

Identifier: DOID:0080424
Synonyms: DEE44; early infantile epileptic encephalopathy 44; EIEE44
Parent terms: is a early infantile epileptic encephalopathy; is a autosomal recessive disease; is a developmental and epileptic encephalopathy
Evidence codes: IEA electronic annotation

Associated genes (1):
- uba5 (ubiquitin-like modifier activating enzyme 5): implicated via orthology, IEA based on UBA5 (Hsa), Uba5 (Dme)
